Organism: Homo sapiens
Source: Enrichr library GO Biological Process 2026
Set type: genes annotated to a Gene Ontology biological process
Resource: http://www.geneontology.org/

Genes (66):
F2R, IL12A, PTPRC, PIAS1, LEP, OCIAD1, IL10RB, EP300, ERBB4, CSH2, DOT1L, JAK3, JAK2, USP1, KIT, GH1, CYP1B1, MST1, PIAS3, IL26, GHR, PTPN2, IL10, PRL, SOCS1,
IL23R, CALM1, WDR48, HES1, EGF, CISH, SOCS2, NOTCH1, CAV1, IL12B, IL12RB1, CRLF3, ADIPOR1, LEPROT, IL12RB2, NF2, BCL3, PTK6, SOCS3, HGS, IL10RA, CSHL1, IL5, CPAP, IL6,
IFNL1, F2, PIGU, GBP7, GH2, IL23A, HES5, OCIAD2, VHL, IL7R, CSH1, SH2B3, CAMK2A, PIAS2, CSF2RA, PIAS4

Set: Regulation of Receptor Signaling Pathway via JAK-STAT (GO:0046425)
